undetectable
Homo sapiens, Harmonizome dataset GeneRIF Biological Term Annotations

Set type: biological term
Association: gene-biological term associations from literature-supported statements describing functions of genes
Measurement: association by literature curation

Genes (97):
HLA-B, ICAM1, TSHB, IFNG, ABCA1, VDR, F5, CAPN3, HSPA1A, GLRX3, IGF1, CYP1B1, GCM2, CP, CCN5, JMJD7-PLA2G4B, FGF1, TNNI3, EFEMP1, NNMT, HS3ST5, HAS1, NCR3, PLA2G10, MAPK1,
CD38, LHCGR, TNF, SMARCA1, MMP1, MAPK3, MTHFR, TIAM2, FGF7, HPGD, MUC4, BAAT, BCR, AGER, DCXR, KLK3, GATA1, TRIM33, JAG1, FGF10, CD244, ESR1, AMH, FOLR1, HSPA1B,
LRP5, BIRC5, CYP24A1, TNNT2, CD34, MITF, SLC25A19, KLRK1, TSLP, FGA, CDKN2A, NCOA3, F13B, SLC38A1, F13A1, IL17A, SLC2A1, PKP2, GHR, CRP, MAP2K2, MUC1, TFPI2, VEGFA, COL4A3,
CXCL8, APOB, HLA-G, SOX15, SLC2A5, ABL1, BRCA1, MT-ND1, SLC9A3, CYP19A1, HAS2, BCL2, TFR2, MAPK8, DDX4, ADAMTS13, PLA2G5, HAS3, MAP2K1, TPMT, GPX1, NOS2
